Organism: Homo sapiens
Source: Enrichr library DisGeNET
Set type: genes associated with a disease
Resource: https://www.disgenet.org

Genes (19):
ACTN4 ADAM12 AURKA CCL5 EGFR EIF4E EIF4EBP1 GALNT3 HOXA9 KRAS MET MIR21 MME MUC1 MYC RASSF1 SLC2A1 TYMS VEGFA

Set: Adenocarcinoma of lung, stage I
